# TG(18:1(11Z)/16:0/18:4(6Z,9Z,12Z,15Z))

Organism: Homo sapiens
Source: Harmonizome dataset HMDB Metabolites of Enzymes
Set type: metabolite
Association: protein-metabolite associations by manual literature curation
Measurement: association by literature curation

Genes (34):
LPL CEL PNPLA4 CES1 CPT2 APOA4 APOA1 PNLIPRP2 CPT1B APOB MOGAT1 LIPA DGAT2 PNLIP PNLIPRP1 MTTP CPT1A MOGAT3 APOE MGLL SLC27A1 PNPLA3 APOC3 DGAT1 LIPF
P4HB CD36 LIPE CETP MOGAT2 APOA5 LIPG PLB1 LIPC

Link: http://www.hmdb.ca/metabolites/HMDB49129
